GO term: positive regulation of steroid hormone biosynthetic process
Species: Caenorhabditis elegans
Database: Gene Ontology annotations
Description: Any process that increases the frequency, rate or extent of the chemical reactions and pathways resulting in the formation of steroid hormones,compounds with a 1, 2, cyclopentanoperhydrophenanthrene nucleus that act as hormones.
Identifier: GO:0090031
Parent terms: is a positive regulation of steroid biosynthetic process; is a positive regulation of hormone biosynthetic process; is a regulation of steroid hormone biosynthetic process
Aspect: biological process
Evidence codes: IEA electronic annotation

Genes annotated directly (1):
- fdx-2 (2Fe-2S ferredoxin-type domain-containing protein): involved in, IEA
